Organism: Homo sapiens
Source: GenCC gene-disease validity submissions

Genes (1):
- ZBTB18 (zinc finger and BTB domain containing 18): definitive (autosomal dominant, Illumina) PMID:22095278 PMID:23020937; strong (autosomal dominant, Labcorp Genetics (formerly Invitae)) PMID:19409883 PMID:22095278; definitive (autosomal dominant, G2P); strong (autosomal dominant, PanelApp Australia) PMID:27598823 PMID:29573576

Disease: intellectual developmental disorder, autosomal dominant 22
Identifier: MONDO:0012869
